GO term: histone H4 methyltransferase activity
Species: Macaca mulatta
Database: Gene Ontology annotations
Description: Catalysis of the reaction: Catalysis of the reaction: S-adenosyl-L-methionine + a histone H4 = S-adenosyl-L-homocysteine + a methylated histone H4. Histone methylation generally occurs on either an arginine or a lysine residue.
Identifier: GO:0140939
Synonyms: histone H4 methylase activity; histone H4 methylation
Parent terms: is a histone methyltransferase activity
Child terms with annotated genes: histone H4K20 methyltransferase activity (7); histone H4R3 methyltransferase activity (5); histone H4K12 methyltransferase activity (1)
Aspect: molecular function
Evidence codes: IEA electronic annotation

Genes annotated directly: enables, IEA (4):
- PRMT1 (protein arginine methyltransferase 1)
- PRMT7 (protein arginine methyltransferase 7)
- PRMT8 (protein arginine methyltransferase 8)
- SMYD3 (SET and MYND domain containing 3)

Further genes annotated to more specific terms (11):
- SETD4 (SET domain containing 4)
- HEMK2 (HemK methyltransferase 2, ETF1 glutamine and histone H4 lysine)
- PRDM6 (PR/SET domain 6)
- KMT5A (lysine methyltransferase 5A)
- KMT5C (lysine methyltransferase 5C)
- SMYD5 (SMYD family member 5)
- PRMT5 (protein arginine methyltransferase 5)
- KMT5B (lysine methyltransferase 5B)
- PRMT6 (protein arginine methyltransferase 6)
- TP53BP1 (tumor protein p53 binding protein 1)
- PRMT3 (protein arginine methyltransferase 3)
